# GTPase binding

Organism: Xenopus laevis
Source: Gene Ontology annotations
Aspect: molecular function
Evidence codes: IEA electronic annotation

Binding to a GTPase, any enzyme that catalyzes the hydrolysis of GTP.

Genes annotated directly (3):
- rragc.S (Ras related GTP binding C S homeolog): enables, IEA
- rragd.S (Ras related GTP binding D S homeolog): enables, IEA
- rragd.L (Ras related GTP binding D L homeolog): enables, IEA

Further genes annotated to more specific terms (105):
gga1.S, cdc42se1.L, cdc42se1.S, ipo7.S, fmnl2.L, sytl2.L, tnpo2.L, rims1.S, rap1gds1.L, kpnb1.S, cdc42se2l.S, tnpo1.L, pkn1.L, cdc42se2.L, daam1.S, ipo13.S, sytl1.S, exph5.S, birc5l.S, sytl1.L, ipo8.L, rab11fip5.L, ipo4.L, iqgap1.S, xpo7.S,
daam1.L, rims3.S, xpo1.L, rph3a.S, dennd5b.L, cse1l.S, yipf1.L, rabgap1.S, XB5901009.L, cyrib.L, inf2.L, ipo5.S, pkn3.L, map3k10.L, birc5l.L, rock1.L, inf2.S, ipo9.S, rabgap1l.L, ralbp1.S, ipo11.S, hace1.L, ralbp1.L, rab11fip2.S, sytl3.L,
ipo9.L, diaph3.L, xpo7.L, gga1.L, pkn3.S, cyria.L, sytl2.S, ipo7.L, xpo6.L, rock1.S, dvl1.L, cyria.S, evi5.L, pkn2.S, plce1.L, drc4.S, cdc42se2l.L, cse1l.L, daam2.S, ipo13.L, xpo5.S, gga3.S, rph3al.S, xpo1.S, sytl4.L,
ipo5.L, tnpo2.S, rph3al.L, rims1.L, rims2.L, dennd5a.S, cdc42se2.S, cyfip1.L, xpot.S, pkn2.L, xpo6.S, rap1gds1.S, rock2.S, rab11fip2.L, fmnl3.S, diaph1.L, rab11fip1.L, evi5l.L, rabgap1l.S, tnpo1.S, sytl5.S, diaph2.L, sytl4.S, cyfip2.S, yipf2.S,
iqgap1.L, sytl5.L, fmnl1.L, rab11fip1.S, rock2.L

Identifier: GO:0051020
Parent terms: is a enzyme binding
Child terms with annotated genes: small GTPase binding (105)
